Disease: salivary gland carcinoma
Species: Xenopus laevis
Database: Alliance of Genome Resources disease annotations
Description: A salivary gland cancer that has material basis in epithelial cells.
Identifier: DOID:0050904
Parent terms: is a carcinoma; is a salivary gland cancer
Child terms with annotated genes: salivary gland adenoid cystic carcinoma (4)
Evidence codes: IEA electronic annotation

Associated genes (3):
- ptgs1.S (prostaglandin-endoperoxide synthase 1 S homeolog): marker via orthology, IEA based on PTGS1 (Hsa)
- kdr.S (kinase insert domain receptor S homeolog): marker via orthology, IEA based on KDR (Hsa)
- kdr.L (kinase insert domain receptor L homeolog): marker via orthology, IEA based on KDR (Hsa)

Further genes annotated to more specific terms (4):
- uchl1.S (ubiquitin C-terminal hydrolase L1 S homeolog)
- mtus1.L (microtubule associated scaffold protein 1 L homeolog)
- mtus1.S (microtubule associated scaffold protein 1 S homeolog)
- uchl1.L (ubiquitin C-terminal hydrolase L1 L homeolog)
